# protein antigen binding (GO:1990405)

Organism: Homo sapiens
Source: miEAA, GO Annotations indirect mature

microRNAs (143):
- hsa-miR-6731-3p
- hsa-miR-335-5p
- hsa-miR-16-5p
- hsa-miR-6785-5p
- hsa-miR-3138
- hsa-miR-129-1-3p
- hsa-miR-1261
- hsa-miR-4633-5p
- hsa-miR-4744
- hsa-miR-4520-3p
- hsa-miR-6718-5p
- hsa-miR-4641
- hsa-miR-149-3p
- hsa-miR-6516-3p
- hsa-miR-363-5p
- hsa-miR-651-5p
- hsa-miR-6811-3p
- hsa-miR-4661-3p
- hsa-miR-4463
- hsa-miR-6851-5p
- hsa-miR-4695-5p
- hsa-miR-151a-3p
- hsa-miR-1178-3p
- hsa-miR-4779
- hsa-miR-130b-3p
- hsa-miR-1301-3p
- hsa-miR-3689c
- hsa-miR-6512-3p
- hsa-miR-6769a-3p
- hsa-miR-4266
- hsa-miR-4499
- hsa-miR-1279
- hsa-miR-1262
- hsa-miR-7156-3p
- hsa-miR-4259
- hsa-miR-615-3p
- hsa-miR-7847-3p
- hsa-miR-590-3p
- hsa-miR-3689a-3p
- hsa-miR-519b-3p
- hsa-miR-6514-3p
- hsa-miR-301b-3p
- hsa-miR-365a-3p
- hsa-miR-4536-5p
- hsa-miR-4701-3p
- hsa-miR-1243
- hsa-miR-9-5p
- hsa-miR-26b-5p
- hsa-miR-7106-5p
- hsa-miR-5583-3p
- hsa-miR-5190
- hsa-miR-129-2-3p
- hsa-miR-99a-3p
- hsa-miR-4775
- hsa-miR-526b-3p
- hsa-miR-501-5p
- hsa-miR-1247-3p
- hsa-miR-6766-5p
- hsa-let-7e-5p
- hsa-miR-6880-5p
- hsa-miR-323a-5p
- hsa-miR-106a-3p
- hsa-miR-106a-5p
- hsa-miR-6736-5p
- hsa-miR-148b-3p
- hsa-miR-20a-5p
- hsa-miR-20b-5p
- hsa-miR-6779-5p
- hsa-miR-5684
- hsa-miR-4509
- hsa-miR-4295
- hsa-miR-30c-1-3p
- hsa-miR-3943
- hsa-miR-500a-5p
- hsa-miR-130a-3p
- hsa-miR-4524a-3p
- hsa-miR-4735-5p
- hsa-miR-7973
- hsa-miR-30c-2-3p
- hsa-miR-454-3p
- hsa-miR-106b-5p
- hsa-miR-3121-5p
- hsa-miR-887-5p
- hsa-miR-1245a
- hsa-miR-6783-5p
- hsa-miR-3133
- hsa-miR-1273h-5p
- hsa-miR-1825
- hsa-miR-6741-5p
- hsa-miR-365b-3p
- hsa-miR-141-5p
- hsa-miR-301a-3p
- hsa-miR-5007-3p
- hsa-miR-1287-3p
- hsa-miR-6134
- hsa-miR-876-3p
- hsa-miR-3666
- hsa-miR-4728-5p
- hsa-miR-3689d
- hsa-miR-5700
- hsa-miR-6777-3p
- hsa-miR-335-3p
- hsa-miR-2355-5p
- hsa-miR-6788-5p
- hsa-miR-92a-3p
- hsa-miR-532-5p
- hsa-miR-30b-3p
- hsa-miR-6516-5p
- hsa-miR-505-5p
- hsa-miR-5094
- hsa-miR-6796-3p
- hsa-miR-4276
- hsa-miR-6745
- hsa-miR-4460
- hsa-miR-452-3p
- hsa-miR-3689b-3p
- hsa-miR-4286
- hsa-miR-17-5p
- hsa-miR-6780a-5p
- hsa-miR-6883-5p
- hsa-miR-519d-3p
- hsa-miR-8071
- hsa-miR-3165
- hsa-miR-5047
- hsa-miR-1251-5p
- hsa-miR-6799-5p
- hsa-miR-99b-3p
- hsa-miR-140-5p
- hsa-miR-4323
- hsa-miR-6720-5p
- hsa-miR-519c-3p
- hsa-miR-203b-5p
- hsa-miR-4425
- hsa-miR-222-3p
- hsa-miR-1293
- hsa-miR-93-5p
- hsa-miR-183-5p
- hsa-miR-1206
- hsa-miR-519a-3p
- hsa-miR-4483
- hsa-miR-186-5p
- hsa-miR-941
- hsa-miR-6756-5p
